Human coxsackievirus A9 (strain Griggs): curated Gene Ontology annotations
Source: UniProt-GOA
Evidence codes: ISS sequence or structural similarity

positive stranded viral RNA replication (biological process, GO:0039690)
- P21404 (Genome polyprotein): involved in, ISS

symbiont-mediated activation of host autophagy (biological process, GO:0039520)
- P21404: involved in, ISS

symbiont-mediated suppression of host mRNA export from nucleus (biological process, GO:0039522)
- P21404: involved in, ISS

symbiont-mediated suppression of host translation initiation (biological process, GO:0039606)
- P21404: involved in, ISS

ribonucleoside triphosphate phosphatase activity (molecular function, GO:0017111)
- P21404: enables, ISS

host cell cytoplasm (cellular component, GO:0030430)
- P21404: located in, ISS

host cell nucleus (cellular component, GO:0042025)
- P21404: located in, ISS
